Organism: Homo sapiens
Source: Gene Ontology annotations
Aspect: biological process
Evidence codes: TAS traceable author statement

Genes annotated directly (1):
- FDXR: involved in, TAS

GO term: ferredoxin metabolic process
The chemical reactions and pathways involving ferredoxin, any simple, nonenzymatic iron-sulfur protein that is characterized by having equal numbers of atoms of iron and labile sulfur. Iron and sulfur atoms are present in one or two clusters of two or four atoms of each.
Identifier: GO:0006124
Synonyms: ferredoxin metabolism
Parent terms: is a protein metabolic process
